Organism: Homo sapiens
Source: Harmonizome dataset Tabula Sapiens Gene-Cell Associations
Set type: cell type
Association: gene-cell type associations by differential expression of gene across cell types
Measurement: gene expression by RNA-seq

Genes (100):
LGALS4, BCL2L15, FOXD2, SLC28A2, PIGZ, ITM2C, TSPAN8, SATB2, NEU4, GOLM1, ACVR1C, HSD11B2, ADH1C, XK, UGT2B17, BCL2L14, PKIB, EFHC2, VIL1, COX6B2, DHRS11, LEFTY1, SULT1B1, GPA33, PRELID2,
AIFM3, SAMD13, IFT172, PADI2, MYB, TRABD2A, ETHE1, B4GALNT2, ATP8B1, PIGR, SLC9A2, NANS, SELENBP1, SIAE, TMEM171, ITPKA, PRR5L, CLDN23, CA2, EDN1, PPP1R14D, DISP2, B3GNT7, EPCAM, CHP2,
MTMR11, VILL, TMEM238, ACADS, SMPD3, HMGCS2, MAP2K6, SLC35A3, NOXO1, IHH, CNNM4, CDX2, PPP1R36, CES3, URAD, FZD5, CLDN3, GPR35, AOC1, CAPN5, TLDC2, LGALS9C, SEMA4G, BDH1, DENND2A,
PRR15, RXFP4, ANKDD1B, AXDND1, NRARP, NXPE4, CDX1, PPARGC1B, TRPM4, NOX1, TMEM253, AKAP1, CASP6, GALNT12, FABP1, ATP10B, LLGL2, ACSL5, BRI3BP, ENTPD5, AGR3, MYO1A, CDH17, PLEK2, GUCY2C

Gene list: Large_Intestine-immature enterocyte
immature enterocyte from large intestine associated with CL_1000334 (Tabula Sapiens)
